oligomer
Homo sapiens, Harmonizome dataset GeneRIF Biological Term Annotations

Set type: biological term
Association: gene-biological term associations from literature-supported statements describing functions of genes
Measurement: association by literature curation

Genes (51):
- ADIPOQ (adiponectin, C1Q and collagen domain containing)
- ADORA2A (adenosine A2a receptor)
- APOE (apolipoprotein E)
- APP (amyloid beta precursor protein)
- ATF6 (activating transcription factor 6)
- ATP5F1E (ATP synthase F1 subunit epsilon)
- BCHE (butyrylcholinesterase)
- BLM (BLM RecQ like helicase)
- BRD2 (bromodomain containing 2)
- BRD4 (bromodomain containing 4)
- C5AR1 (complement C5a receptor 1)
- CCL5 (C-C motif chemokine ligand 5)
- CLIC1 (CLIC family member 1)
- CRYAA (crystallin alpha A)
- CRYAB (crystallin alpha B)
- CRYBB2 (crystallin beta B2)
- DRD2 (dopamine receptor D2)
- F3 (coagulation factor III, tissue factor)
- FCER2 (Fc epsilon receptor II)
- FYN (FYN proto-oncogene, Src family tyrosine kinase)
- GH1 (growth hormone 1)
- GJB2 (gap junction protein beta 2)
- GLS (glutaminase)
- HSPD1 (heat shock protein family D (Hsp60) member 1)
- HTT (huntingtin)
- IAPP (islet amyloid polypeptide)
- IFIH1 (interferon induced with helicase C domain 1)
- IRAK2 (interleukin 1 receptor associated kinase 2)
- IRAK4 (interleukin 1 receptor associated kinase 4)
- MC4R (melanocortin 4 receptor)
- MDM2 (MDM2 proto-oncogene)
- MIF (macrophage migration inhibitory factor)
- MYD88 (MYD88 innate immune signal transduction adaptor)
- NOX5 (NADPH oxidase 5)
- OLR1 (oxidized low density lipoprotein receptor 1)
- OXA1L (OXA1L mitochondrial inner membrane insertase)
- PLN (phospholamban)
- PRNP (prion protein (Kanno blood group))
- RHOA (ras homolog family member A)
- SLC22A6 (solute carrier family 22 member 6)
- SLC6A4 (solute carrier family 6 member 4)
- SNCA (synuclein alpha)
- SNCAIP (synuclein alpha interacting protein)
- SOD1 (superoxide dismutase 1)
- SORT1 (sortilin 1)
- SPOP (speckle type BTB/POZ protein)
- SYP (synaptophysin)
- TNFRSF1B (TNF receptor superfamily member 1B)
- TPPP (tubulin polymerization promoting protein)
- VPS4B (vacuolar protein sorting 4 homolog B)
- WRN (WRN RecQ like helicase)
